Intervertebral Disc Disease
Mus musculus, Rat Genome Database disease ontology annotations

Identifier: DOID:9000585
Synonyms: IDD; INTERVERTEBRAL DISC DISORDER; THBS2-RELATED CONDITION
Parent terms: is a degenerative disc disease
Child terms with annotated genes: Intervertebral Disc Displacement (18)
Evidence codes: IDA direct assay; ISO sequence orthology

Genes annotated directly (11):
- Gdnf (glial cell line derived neurotrophic factor): ISO PMID:37888810
- Cilp (cartilage intermediate layer protein, nucleotide pyrophosphohydrolase): ISO from CTD; ISO from ClinVar | susceptibility, ISO from OMIM
- Thbs2 (thrombospondin 2): ISO from CTD; ISO from ClinVar PMID:28492532 | susceptibility, ISO from OMIM
- Mir155 (microRNA 155): ISO PMID:27227700 | treatment, IDA PMID:27227700
- Col11a1 (collagen, type XI, alpha 1): ISO from CTD; ISO from OMIM; ISO from ClinVar PMID:17576681
- Ccr2 (C-C motif chemokine receptor 2): ISO PMID:24462503
- Col9a3 (collagen, type IX, alpha 3): ISO from CTD; ISO from OMIM; ISO from ClinVar PMID:25741868
- Aspn (asporin): ISO from CTD; ISO from OMIM
- Hif1a (hypoxia inducible factor 1, alpha subunit): ISO PMID:21243740
- Col1a1 (collagen, type I, alpha 1): ISO PMID:15994869
- Bdnf (brain derived neurotrophic factor): ISO PMID:37888810

Shown not to apply (1):
- Col1a1 : no association, ISO PMID:18694864

Further genes annotated to more specific terms (15):
- Akt1 (Akt serine/threonine kinase 1)
- Apoa4 (apolipoprotein A-IV)
- Ctsl (cathepsin L)
- Cx3cl1 (C-X3-C motif chemokine ligand 1)
- Cx3cr1 (C-X3-C motif chemokine receptor 1)
- Gc (vitamin D binding protein)
- Htr2a (5-hydroxytryptamine (serotonin) receptor 2A)
- Igf1 (insulin-like growth factor 1)
- Il1rl1 (interleukin 1 receptor-like 1)
- Il33 (interleukin 33)
- Kmt2d (lysine (K)-specific methyltransferase 2D)
- Mir223 (microRNA 223)
- Tnf (tumor necrosis factor)
- Tnfrsf1b (tumor necrosis factor receptor superfamily, member 1b)
- Vdr (vitamin D (1,25-dihydroxyvitamin D3) receptor)
